# Sema3a

Organism: Mus musculus
Source: miEAA, miRTarBase mature

microRNAs (2):
- mmu-miR-124-3p
- mmu-miR-15a-5p
